morphine
Homo sapiens, DSigDB

Evidence: approved drug, PubChem bioassay activity

Targets (5):
- ABCB1 (ATP binding cassette subfamily B member 1)
- OPRD1 (opioid receptor delta 1): EC50 0.0156 uM; Ki 0.14 uM; EC50 0.316 uM; ED50 0.316 uM
- OPRK1 (opioid receptor kappa 1): Ki 0.0069 uM; Ki 0.024 uM; Ki 0.0469 uM; Ki 0.0609 uM
- OPRM1 (opioid receptor mu 1): Ki 0.00088 uM; Ki 0.0011 uM; Ki 0.0022 uM; IC50 0.0025 uM
- SLC22A1 (solute carrier family 22 member 1): IC50 28.0 uM
